Relations of Homo sapiens SLC22A6 in MSigDB transcription factor motif sets, through Pathway Commons

SLC22A6 has its expression controlled by AR; ESR1; PITX2; RORA.